# neutrophil mediated immunity

Organism: Sus scrofa
Source: Gene Ontology annotations
Aspect: biological process
Evidence codes: IDA direct assay; IEA electronic annotation; ISS sequence or structural similarity

Any process involved in the carrying out of an immune response by a neutrophil.

Genes annotated directly (4):
- SLC11A1 (solute carrier family 11 member 1): involved in, IEA; ISS
- IRAK4 (interleukin 1 receptor associated kinase 4): involved in, IEA
- PLA2G1B (phospholipase A2 group IB): involved in, IDA PMID:16005851
- KMT2E (lysine methyltransferase 2E (inactive)): involved in, IEA

Further genes annotated to more specific terms (9):
AZU1, DAO, ELANE, F2, MPO, PCYOX1L, STXBP2, STXBP3, VAMP7

Identifier: GO:0002446
Parent terms: is a myeloid leukocyte mediated immunity
Child terms with annotated genes: neutrophil degranulation (3); neutrophil mediated cytotoxicity (6)
